# HN1L

Organism: Homo sapiens
Source: miEAA, NPInter mature

microRNAs (59):
hsa-miR-103a-2-5p, hsa-miR-125b-2-3p, hsa-miR-126-3p, hsa-miR-1266-5p, hsa-miR-1272, hsa-miR-1299, hsa-miR-1301-3p, hsa-miR-141-3p, hsa-miR-155-3p, hsa-miR-15b-5p, hsa-miR-16-1-3p, hsa-miR-16-2-3p, hsa-miR-186-3p, hsa-miR-195-3p, hsa-miR-297, hsa-miR-29a-3p, hsa-miR-29b-1-5p, hsa-miR-29b-2-5p, hsa-miR-29c-3p, hsa-miR-3119, hsa-miR-3129-5p, hsa-miR-3132, hsa-miR-3145-3p, hsa-miR-3146, hsa-miR-32-3p,
hsa-miR-320a-3p, hsa-miR-320b, hsa-miR-320c, hsa-miR-320d, hsa-miR-320e, hsa-miR-337-3p, hsa-miR-340-3p, hsa-miR-34a-3p, hsa-miR-34c-3p, hsa-miR-363-3p, hsa-miR-384, hsa-miR-424-5p, hsa-miR-4272, hsa-miR-4282, hsa-miR-4289, hsa-miR-4312, hsa-miR-449a, hsa-miR-449b-3p, hsa-miR-449c-3p, hsa-miR-483-3p, hsa-miR-497-3p, hsa-miR-503-3p, hsa-miR-505-3p, hsa-miR-515-3p, hsa-miR-519e-3p,
hsa-miR-586, hsa-miR-590-3p, hsa-miR-647, hsa-miR-656-3p, hsa-miR-764, hsa-miR-802, hsa-miR-875-3p, hsa-miR-877-3p, hsa-miR-9-3p
